CDX2-19796622-MESC-mouse
Mus musculus (genes given as human orthologs), Harmonizome dataset ChEA Transcription Factor Binding Site Profiles

Study: PMID:19796622
Set type: transcription factor binding site profile
Association: gene-transcription factor binding site profile associations from low-throughput or high-throughput transcription factor functional studies
Measurement: association by data aggregation

Genes (302):
TSPAN18, MAST2, DAAM1, HOXC8, HOXA7, CELF2, DENND1A, HEATR6, TNNT3, GNAS-AS1, PLD1, THBS1, BHMT, PDE4DIP, HOXA9, HEXA, ERG, OCIAD2, IGF2, NEDD9, SGCB, PBX3, ETV2, ELAC1, C2,
CEP70, PLA2G7, CACNA2D1, WLS, STK33, NAV3, HOXA10, A2M, SLC8A1, EDNRA, YPEL5, TRIL, FABP5, ETFBKMT, CLMN, MGAM, ESX1, ELF5, MOB3B, INSL6, MAN1C1, BCL6, HLA-A, CSTA, PLA2G12B,
PLPP3, SPEG, CADM1, SLK, SOBP, LRRC4B, SPTLC2, MICU1, LMO4, AKAP9, BHLHE22, CTDSP2, PDZRN3, RNF103, C1QL3, IL10RB, ZNF385B, AGBL2, ZNF641, UBE2H, ERC2, B3GAT2, HSPB8, JAM3, DNAH17,
MPV17L, SMARCA2, OAS1, CMTM8, XPR1, DOK4, SATB1, TMPRSS2, SCARA3, SYVN1, GCNT2, RMND5A, PRB1, ATXN1, TULP4, GLIPR2, OXCT1, DAG1, MRPL23, CAPN1, ERRFI1, SCRN1, ZW10, PHLPP1, FBN2,
PIP4K2A, HOXA5, UBXN4, MYH10, ITGA11, ZFAND5, COL25A1, SH2D4A, EDN1, ERN1, NT5DC3, PSD3, NIBAN1, DCT, SCCPDH, JAK1, MBNL3, KRT20, SDC2, OSBPL8, SIAH2, TPBG, KMT2E, ZNF251, FAM184A,
SLC30A4, PIK3CB, KRT8, SCML4, CBLN4, ABCA5, GRID2, CNRIP1, DENND5B, CDA, KLHL40, NIN, TCF12, GSX2, PELI2, DDHD1, HOXB7, EFCAB5, CAMKK2, SYNJ1, PCP4, ITGB3, MNX1, RCN2, ERO1A,
JAK2, SGPP1, MSX1, PAPSS2, AKAP6, ASXL3, REEP3, RAB22A, BMPER, PPP6R3, ZNF7, DNMBP, ZNRF4, SMPDL3A, DMRT3, RTN1, ACKR2, ANKRD44, APP, MTM1, PTPRB, OLFM1, EPX, FOXQ1, GATA6,
NEU1, CDH2, C2CD4B, SNX1, ARHGAP18, MLLT3, USP47, ESRRG, TREML4, JCAD, GPR137B, VDAC3, RNF152, SMYD3, CST9, VPS26A, LRRC15, TES, PMP22, TMEM243, GRIK3, BTN1A1, PHOX2B, SLC25A20, OR6C1,
PROM1, MYO1D, GULP1, GPCPD1, CUL3, PRXL2A, HOXA3, ZBTB44, CARTPT, AQP9, ABCC5, VAV3, HOXB8, FAM168A, SH3BGR, THBS4, ZBTB10, CLDN7, FFAR4, PEG10, HOXD4, TRPM6, CIB2, HTT, CREM,
PAN3, P4HA1, ATP8A1, MUC20, F11R, IGF2-AS, IFNGR2, KCTD6, ANKRD66, SYNPR, ST8SIA6, WNT5A, ADCY8, PTPN9, MYL6, MFSD6, FGF2, LARGE1, MAGI3, MARK1, MINAR1, ENTREP2, SEPTIN12, ESR1, NCF2,
WIPF1, RASSF4, ABCA4, SORBS1, TMEM117, NIPAL1, ITGAV, CAMK1, FBXO32, FABP3, IP6K3, PTBP3, CD59, ADAMTS3, SLCO6A1, SLC35G1, HOXC6, ADH1A, TRIO, HOXC4, HPGD, SNX7, WDFY4, PGAM2, MAFF,
CLIC4, SUSD6, ST3GAL3, HOXC9, PAM, VCL, ZDHHC2, B4GALNT2, SLC44A1, HELZ, SGCE, PHACTR2, COBLL1, ADIPOQ, IGF2BP3, KCND2, SOX6, TPH2, CLMP, RNF39, SPARCL1, NAT1, TAAR2, MSX2, ELOVL4,
LAMA2, SLC16A10
